Organism: Mus musculus (genes given as human orthologs)
Source: ChEA3, literature ChIP-seq library
Content: genes bound by the factor in one published ChIP-seq study

Putative targets (440):
A4GALT ABCD4 ABHD2 ABTB1 ACLY ACOT9 ACTL6A ACTN4 ADGRA2 ADH7 AK2 ALG12 AMACR ANKRD37 ANXA11 AP3M2 APOBEC2 APOBR ARHGAP12 ARHGAP28 ARID4A ARL3 ARMCX1 ASB16 ASF1B
ASNS ATOH1 ATP5F1B ATP6V1A ATPAF2 AURKA B3GNT2 BANP BASP1 BAZ1B BCAR3 BCAT1 BCAT2 BIRC6 BMP4 BTG3 BUD13 BUD23 CACNA2D1 CBLN4 CC2D1A CCDC12 CCDC124 CCDC39 CCDC77
CCN1 CCN2 CCND3 CCNE1 CD200R1 CD37 CDC42EP4 CDCA5 CDH3 CDK2AP2 CDK5 CDK5RAP2 CENPL CEP112 CER1 CERKL CHAC1 CHAF1A CHCHD2 CHCHD3 CHD9 CHEK2 CHMP1B CHPT1 CIAPIN1
CKS1B CKS2 CLK1 CLN3 CLPB CNNM2 CNOT10 COPS6 COPS7B COQ10A COQ9 COX6B1 CPEB4 CRADD CRELD2 CRIPTO CROCC CSTF1 CSTF3 CTH CXXC1 CYP2S1 DARS2 DBF4 DCTN2
DDOST DEDD DEFB1 DHRS3 DHX38 DNAI7 DNAJC30 DPPA2 DPPA3 DPPA4 DPYSL4 DTL DUSP10 DUSP23 DYNC1I2 ECH1 EDN1 EIF2AK3 EIF4E1B ELMO1 EPC1 ERH ETFB ETV1 EXOC3L1
EXOC7 EXOSC2 FAIM FARSA FBXO15 FBXO27 FBXO36 FBXO38 FBXW10 FBXW11 FCGR2B FGFBP1 FIZ1 FKBP5 FLNB FUBP3 FZD2 FZD8 GADD45G GATAD2A GEMIN4 GET1 GJA1 GJB3 GJC1
GPD2 GPR139 GPR4 GRAMD1A GRK6 GSTA4 GSX1 H2AJ H2AX H2AZ1 H3C11 H3C3 HACD2 HAS3 HCFC1 HCK HLF HMBOX1 HMG20A HMGB2 HNRNPLL HNRNPR HOOK2 HOXB1 HSCB
IAPP ICAM1 ID1 ID2 IDUA IL17RD IL27RA IL6ST IMP4 INO80 IRX4 IZUMO1 JAM2 KANK2 KAT7 KBTBD8 KCTD15 KCTD9 KDM3A KDM8 KHSRP KIF1B KIFC3 KLHL5 KMT5C
KRT1 KRTDAP L3MBTL2 LACTB2 LAMA5 LEMD2 LEPROT LIPH LMBRD1 LMO1 LPP LRRC2 LRRC41 LRRN2 LRRTM3 LY96 LYSMD3 MAGOH MAP1LC3B MAP3K3 MCF2 MCM3 MCTS1 MED12 MED29
METTL3 MIB2 MKKS MKRN1 MLLT6 MME MOBP MREG MRFAP1 MRM2 MRPL37 MRPL4 MRPL47 MSH5 MSH6 MTA2 MTERF2 MTHFD1 MTMR12 MTSS1 MVD MXD1 MYBL1 MYBL2 MYCN
MYO5A NAA50 NAT10 NCDN NCOA4 NDRG3 NDUFB4 NDUFB5 NID2 NKX3-2 NUAK2 NUCKS1 NUDCD3 NUP133 OGA PAF1 PCDHGC3 PCDHGC4 PDE4A PDE6H PDGFC PDK1 PDLIM1 PHTF2 PIK3R4
PIPOX PKD2L2 PLCB3 PLCXD1 PLPP1 PLSCR1 PNPLA6 PORCN POU5F1 PPHLN1 PPP1R15B PPP1R1A PREPL PRKCSH PRMT8 PRR11 PRR14 PRRT3 PSMB5 PTBP1 PTGFRN RAB2B RAB38 RAB8A RABGEF1
RAC1 RAP2B RAPGEFL1 RARG RCAN1 RCC1L RCN1 RECQL5 RFX1 RFX4 RHPN2 RIF1 RLIM RNASEH2B RNF121 RNF125 RNF151 RPA2 RPE RPL13A RPL23A RPL27 RPS15 RPS2 RPS21
RRM1 RUNX1T1 RYR2 SAP30BP SARS1 SASS6 SDHB SESN3 SET SF3A2 SFRP1 SFSWAP SFXN2 SH3BP5L SHF SHISA2 SLC12A4 SLC15A1 SLC25A1 SLC25A5 SLC27A2 SLC2A13 SLC39A14 SLC39A2 SLC43A1
SLC4A2 SLC5A1 SLC9A2 SLMAP SMCR8 SMS SNRPC SNRPN SNTB2 SNX10 SNX5 SOX2 SP2 SPHK2 SPRED1 SPRY4 SPTLC2 SRMS SRP19 SRSF11 SRSF2 SSBP4 STARD4 STAT2 STAT3
STEAP4 STIL STK35 STK38 STMN1 STT3A SULF2 SUMO3 SUPT5H SYNCRIP TAF6L TAF8 TATDN2 TBC1D17 TBC1D7 TBC1D9 TENT2 TEX264 TGFBR3 TIMP4 TINF2 TLE3 TLE4 TMEFF1 TMEM131
TMEM132D TMEM60 TNRC6B TOP2A TOR1A TOX4 TPGS1 TPRKB TRAF7 TRAP1 TRIM25 TRIM45 TSSK6 TTLL3 TUBB4B TXNL4B TYK2 UBE2C UBE2D2 UHRF2 UPP1 UQCRH USF1 VEGFC VMA22
WSB2 XPNPEP2 XRCC6 XRN2 YWHAG ZBTB24 ZBTB40 ZFC3H1 ZFP42 ZFPL1 ZFR ZNF106 ZNF148 ZNHIT3 ZW10

Experiment (factor, PMID, method, cell type, species): NANOG 18555785 CHIPSEQ MESC MOUSE
